# leukemia

Organism: Rattus norvegicus
Source: Rat Genome Database disease ontology annotations
Further genes annotated only to more specific terms: 5216
Evidence codes: IMP mutant phenotype; ISO sequence orthology

A cancer that affects the blood or bone marrow characterized by an abnormal proliferation of blood cells.

Genes annotated directly (66):
- Pms1 (PMS1 homolog 1, mismatch repair system component): ISO from ClinVar PMID:27993330
- Il2 (interleukin 2): ISO from CTD PMID:17500047
- Ppp1r13l (protein phosphatase 1, regulatory subunit 13 like): ISO from CTD PMID:19299014
- Kmt2a (lysine methyltransferase 2A): ISO from CTD PMID:11731795
- Ddit4 (DNA-damage-inducible transcript 4): ISO from CTD PMID:17379067
- Setd2 (SET domain containing 2, histone lysine methyltransferase): ISO from CTD PMID:24509477
- Fgfr4 (fibroblast growth factor receptor 4): ISO from ClinVar PMID:25741868
- Msh6 (mutS homolog 6): ISO from ClinVar PMID:21056691
- Irf4 (interferon regulatory factor 4): disease progression, ISO PMID:23977280
- Zfpm1 (zinc finger protein, multitype 1): ISO from ClinVar PMID:27993330
- Fgf1 (fibroblast growth factor 1): ISO from CTD PMID:17219402
- Tfpi (tissue factor pathway inhibitor): treatment, ISO PMID:12206017; ISO PMID:18549615
- Kmt2c (lysine methyltransferase 2C): ISO from ClinVar PMID:27993330
- Runx1 (RUNX family transcription factor 1): ISO from ClinVar PMID:35101336
- Atm (ATM serine/threonine kinase): IMP PMID:28007901
- Bap1 (BRCA1 associated deubiquitinase 1): ISO from CTD PMID:25231345
- Bad (BCL2-associated agonist of cell death): ISO from CTD PMID:12970779
- Birc2 (baculoviral IAP repeat-containing 2): ISO from CTD PMID:12970779
- Nat2 (N-acetyltransferase 2): susceptibility, ISO PMID:20884738
- Daxx (death-domain associated protein): ISO PMID:17306074
- Plk1 (polo-like kinase 1): ISO from CTD PMID:26008977
- Foxm1 (forkhead box M1): ISO from CTD PMID:19436953
- Ncoa3 (nuclear receptor coactivator 3): ISO from CTD PMID:19365708
- Erg (ETS transcription factor ERG): ISO from CTD PMID:19108891
- Top2a (DNA topoisomerase II alpha): ISO from CTD PMID:15833037
- Kmt2e (lysine methyltransferase 2E): ISO from CTD PMID:18818388
- Esr1 (estrogen receptor 1): ISO from CTD PMID:18808365
- Aqp9 (aquaporin 9): ISO from CTD PMID:15336539
- Acsl6 (acyl-CoA synthetase long-chain family member 6): ISO PMID:10502316
- Akr1c3 (aldo-keto reductase family 1, member C3): ISO PMID:18339682
- Smpd3 (sphingomyelin phosphodiesterase 3): ISO from CTD PMID:18283525
- Atm<em1Kyo>: IMP PMID:28007901
- Ace (angiotensin I converting enzyme): disease progression, ISO PMID:12781647
- Nras (NRAS proto-oncogene, GTPase): onset, ISO PMID:27109513
- Hp (haptoglobin): ISO from CTD PMID:16597321
- Sphk1 (sphingosine kinase 1): ISO from CTD PMID:18283525
- Abo (ABO, alpha 1-3-N-acetylgalactosaminyltransferase and alpha 1-3-galactosyltransferase): susceptibility, ISO PMID:18426641
- Birc3 (baculoviral IAP repeat-containing 3): ISO from CTD PMID:12970779
- Jak2 (Janus kinase 2): ISO from CTD PMID:19636672; ISO PMID:9326218
- Syncrip (synaptotagmin binding, cytoplasmic RNA interacting protein): ISO from CTD PMID:28436985
- Fadd (Fas associated via death domain): ISO PMID:22244917
- Cflar (CASP8 and FADD-like apoptosis regulator): ISO from CTD PMID:12970779
- Bcr (BCR activator of RhoGEF and GTPase): ISO PMID:11313935
- Gfi1 (growth factor independent 1 transcriptional repressor): ISO PMID:20723283
- Tp53 (tumor protein p53): ISO from ClinVar PMID:12826609 | disease progression, ISO PMID:26524016
- Tnfsf10 (TNF superfamily member 10): ISO from CTD PMID:17204177
- Ar (androgen receptor): ISO from CTD PMID:19235587
- Ccnd1 (cyclin D1): ISO from CTD PMID:10602166
- Myo15a (myosin XVA): ISO from ClinVar
- Prkcz (protein kinase C, zeta): ISO from CTD PMID:12970779
- Wt1 (WT1 transcription factor): ISO from CTD PMID:14961577
- Braf (B-Raf proto-oncogene, serine/threonine kinase): ISO from ClinVar PMID:16474404
- Sbds (Sbds, ribosome maturation factor): ISO from ClinVar PMID:12496757
- Gstm1 (glutathione S-transferase mu 1): ISO from CTD PMID:14694614
- Pten (phosphatase and tensin homolog): ISO from CTD PMID:12970779
- Alb (albumin): disease progression, ISO PMID:24182818
- Cd28 (Cd28 molecule): ISO PMID:19075187
- Pdgfra (platelet derived growth factor receptor alpha): ISO PMID:21224473
- Etv6 (ETS variant transcription factor 6): ISO PMID:9326218
- Cdkn2a (cyclin-dependent kinase inhibitor 2A): ISO PMID:8631003
- Ptpn11 (protein tyrosine phosphatase, non-receptor type 11): ISO from ClinVar PMID:11992261; ISO from CTD PMID:15273746
- Pramex1 (PRAME like, X-linked 1): ISO from CTD PMID:16179254
- Gsto1 (glutathione S-transferase omega 1): ISO from CTD PMID:22293942
- Nqo1 (NAD(P)H quinone dehydrogenase 1): ISO PMID:11222389
- Gpx1 (glutathione peroxidase 1): ISO PMID:17205986
- Mgmt (O-6-methylguanine-DNA methyltransferase): ISO from CTD PMID:16412662

Shown not to apply (3):
- Nat2 : no association, ISO PMID:10383893
- Gstt1 (glutathione S-transferase theta 1)
- Nqo1 : no association, ISO PMID:15382274

Identifier: DOID:1240
Synonyms: leucocythaemia; leucocythaemias; leucocythemia; leucocythemias; leukemias
Parent terms: is a hematologic cancer; is a Neoplasms by Histologic Type
Child terms with annotated genes: chronic leukemia (11); lymphoid leukemia (863); childhood leukemia (6); myeloid leukemia (4874); polycythemia vera (10); Experimental Leukemia (9); Eosinophilic Leukemia (2)
